# CDK6 (cyclin dependent kinase 6)

Organism: Homo sapiens
Source: KEA3, mentha library
Content: binding partners from mentha

Interacting proteins (128):
ABI1 ABI2 AMY2A ANKRD12 APOBEC1 AR ATF6B ATXN1 BCL11A CALHM5 CASC3 CBY1 CCNA2 CCND1 CCND2 CCND3 CCNE1 CCNH CCNI CCNT1 CCNT2 CDC37 CDC6 CDK2 CDK4
CDK5R1 CDK6 CDK7 CDKL3 CDKN1A CDKN1B CDKN1C CDKN2A CDKN2B CDKN2C CDKN2D CLASRP CTNNB1 DAB1 DDIT3 DDIT4L DEDD2 DMBT1 EBF4 EIF2AK1 EIF4ENIF1 ELAVL1 ELK1 ELOA2 EZH2
FBXO7 FKBP5 FOXM1 FOXO3 H1-1 HSF1 HSP90AA1 HSP90AB1 ISL1 KIF26B KLF10 LPIN1 MCF2L2 MCM10 MCM2 MEF2D MLLT3 MSL3 MYC MZF1 N4BP1 NFATC3 NIPBL NTRK1 NUMA1
OTP PAK4 PIGR PML POGZ PPARGC1A PPHLN1 PPM1B PPP2CA PRX PSMA3 RB1 RBL1 RBL2 RBM23 RCHY1 RTF2 RUNX1 SENP3 SIRT1 SLBP SNIP1 SORBS1 SOX10 SOX5
SRSF1 SRSF11 SRSF12 SRSF2 SRSF7 SSBP2 SYNPO2 TFDP1 TJP2 TPX2 TRA2A TRA2B TRAK1 TRIM15 UBE2W UCHL1 UHRF2 USP17L2 VGLL4 WDR33 ZEB1 ZFP36 ZMYM3 ZNF101 ZNF174
ZNF335 ZNF823 ZSCAN1
